Disease: neurodegeneration with brain iron accumulation 2A
Species: Homo sapiens
Database: Alliance of Genome Resources disease annotations
Description: A neurodegeneration with brain iron accumulation that has material basis in autosomal recessive inheritance of mutation in the PLA2G6 gene on chromosome 22q13.1 and is characterized by onset in the first 2 years of life.
Identifier: DOID:0110735
Synonyms: INAD; INAD1; infantile neuroaxonal dystrophy; Infantile neuroaxonal dystrophy 1; NBIA2A; neurodegeneration, PLA2G6-associated
Parent terms: is a autosomal recessive disease; is a neurodegeneration with brain iron accumulation
Evidence codes: IAGP association of genotype and phenotype; IEA electronic annotation

Associated genes (1):
- PLA2G6 (phospholipase A2 group VI): implicated via orthology, IEA based on Pla2g6 (Mmu), iPLA2-VIA (Dme) | implicated, IAGP PMID:22934738; IAGP
